branchiomotor neuron axon guidance
Rattus norvegicus, Gene Ontology annotations

The process in which a branchiomotor neuron growth cone is directed to a specific target site. Branchiomotor neurons are located in the hindbrain and innervate branchial arch-derived muscles that control jaw movements, facial expression, the larynx, and the pharynx.

Identifier: GO:0021785
Synonyms: BMN axon guidance; branchial motor axon guidance; special visceral motor neuron axon guidance
Parent terms: is a motor neuron axon guidance
Child terms with annotated genes: chemorepulsion of branchiomotor axon (1)
Aspect: biological process
Evidence codes: IEA electronic annotation; ISO sequence orthology

Genes annotated directly (2):
- Mycbp2 (MYC binding protein 2): acts upstream of or within, ISO
- Sema3a (semaphorin 3A): involved in, ISO

Genes annotated directly: involved in, IEA; ISO (4):
Nrp1, Plxna3, Plxna4, Sema3f
